Organism: Rattus norvegicus
Source: Alliance of Genome Resources disease annotations
Evidence codes: IEA electronic annotation

Associated genes (2):
- Thoc2 (THO complex subunit 2): implicated via orthology, IEA based on THOC2 (Hsa), Thoc2 (Mmu)
- Thoc2l (THO complex subunit 2-like): implicated via orthology, IEA based on THOC2 (Hsa)

Disease: X-linked intellectual disability-short stature-overweight syndrome
A syndromic X-linked intellectual disability characterized by borderline to severe intellectual disability often associated with speech delay, short stature, elevated body mass index, and a truncal obesity pattern in older males that has material basis in hemizygous mutation in the THOC2 gene on chromosome Xq25.
Identifier: DOID:0112056
Synonyms: Kumar type of X-linked syndromic intellectual developmental disorder; MRX12; MRX35; MRXSK; XLID12; X-linked intellectual developmental disorder 12
Parent terms: is a syndromic X-linked intellectual disability; is a X-linked recessive disease
